OMIM Gene-Disease Associations
Organism: Homo sapiens
Source: Harmonizome
Disease- or phenotype-causing gene mutations for heritable human diseases or phenotypes curated from biomedical publications

cerebellar ataxia and hypogonadotropic hypogonadism: RNF216
oculopharyngeal muscular dystrophy: PABPN1
  OMIM mapping confirmed by DO. [SN]. (Human Disease Ontology, DOID_11719)
reticular dysgenesis: AK2
  A severe combined immunodeficiency that is the most severe form of SCID and is caused by mutations in the gene encoding mitochondrial adenylate kinase 2. It is characterized by congenital agranulocytosis, lymphopenia, and lymphoid and thymic hypoplasia with absent cellular and humoral immunity functions. (Human Disease Ontology, DOID_0060020)
peeling skin syndrome 2: TGM5
monocarboxylate transporter 1 deficiency: SLC16A1
von hippel-lindau syndrome: VHL
  OMIM mapping confirmed by DO. [LS]. (Human Disease Ontology, DOID_14175)
pyruvate dehydrogenase e1-beta deficiency: PDHB
  Pyruvate dehydrogenase E1-beta deficiency is an extremely rare form of pyruvate dehydrogenase deficiency (PDHD, see this term) characterized by severe lactic acidosis, developmental delay and hypotonia. (Orphanet Rare Disease Ontology, Orphanet_255138)
steatocystoma multiplex: KRT17
  Multiple, localized or widespread, asymptomatic or inflammatory dermal cysts involving the pilosebaceous units. Lesions can appear anywhere on the body, but steatocystoma multiplex is more commonly involved with those areas of the skin with a high density of developed pilosebaceous units (e.g., the axilla, groin, neck, and proximal extremities). (Human Phenotype Ontology, HP_0012035)
chromosome 14q11-q22 deletion syndrome: DEL14Q11Q22
phosphoglycerate dehydrogenase deficiency: PHGDH
  A serine deficiency that has_material_basis_in deficiency of phosphoglycerate dehydrogenase which results in a disruption of L-serine biosynthesis. (Human Disease Ontology, DOID_0050722)
myopathy, myofibrillar, 6: BAG3
lactate dehydrogenase-b deficiency: LDHB
ebd, localisata variant: COL7A1
neuroaxonal neurodegeneration, infantile, with facial dysmophism: NALCN
pitt-hopkins like syndrome 1: CNTNAP2
[c-reactive protein qtl]: CPROTQ
{inflammatory bowel disease 16}: IBD16
photoparoxysmal response 2: PPR2
myasthenic syndrome, acetazolamide-responsive: SCN4A
psoriasis 14, pustular: IL36RN
bor-duane hydrocephalus contiguous gene syndrome: DEL8Q12Q21
leukodystrophy, hypomyelinating, 9: RARS1
?carnitine acetyltransferase deficiency: CRAT
nonaka myopathy: GNE
  A myositis that is characterized by slowly progressive weakness and wasting of both distal and proximal muscles, most apparent in the muscles of the arms and legs that can occur in a sporadic or hereditary forms. (Human Disease Ontology, DOID_3429)
{hfe hemochromatosis, modifier of}: BMP2
endocrine-cerebroosteodysplasia: CILK1
myopathy, myofibrillar, 3: MYOT
?polymicrogyria, bilateral temporooccipital: FIG4
?autoimmune lymphoproliferative syndrome, type iib: CASP8
supranuclear palsy, progressive: MAPT
